Gene set: BITTER BEVERAGE CONSUMPTION
Species: Homo sapiens
Database: Enrichr library GWAS Catalog 2025
Set type: genes mapped to variants associated with a trait
Resource: https://www.ebi.ac.uk/gwas

Genes (24):
TMEM161B, POR, FAM124B, AHR, FAM181B, PCMTD2, LYSMD4, RANGAP1, ZCCHC7, GABRG3, GCKR, AJAP1, MTCH2, ZNF568, PFKFB4, CYP2A6, ACVR2B, NIBAN1, CYP1A1, EPHB1, NUP35, ABCG2, MAGI2, UPB1
